Gene set: NR1I3
Species: Homo sapiens
Database: Enrichr library BioPlex 2017
Set type: proteins that physically interact with the named protein or belong to its complex
Resource: http://bioplex.hms.harvard.edu/

Genes (11):
MED1, MED13, MED14, MED17, MED23, MED24, MED4, NCOA1, NCOA2, PPM1B, UBB
